Organism: Schizosaccharomyces pombe
Source: PomBase single-locus phenotype annotations

Genes whose perturbation gives this phenotype (1):
- dis1 (TOG/XMAP215 microtubule plus end tracking polymerase Dis1): dis1delta (deletion, microscopy) PMID:23770679

Phenotype: normal microtubule cytoskeleton organization during meiosis I
A cellular process phenotype in which microtubule cytoskeleton organization is normal (i.e. indistinguishable from wild type) during meiosis I. Microtubule cytoskeleton organization is the assembly, arrangement of constituent parts, or disassembly of cytoskeletal structures comprising microtubules and their associated proteins.
Identifier: FYPO:0007107
Synonyms: normal microtubule cytoskeleton organisation during meiosis I; normal microtubule cytoskeleton organization during first meiotic nuclear division; normal microtubule dynamics during meiosis I
Parent terms: is a normal cellular process during meiotic cell cycle
